Organism: Homo sapiens
Source: Human Phenotype Ontology gene annotations

Genes with this phenotype in their diseases (54):
- ABCC8 (ATP binding cassette subfamily C member 8): MODY (ORPHA:552, occasional); Autosomal dominant hyperinsulinism due to SUR1 deficiency (ORPHA:276575, frequent); hyperinsulinemic hypoglycemia, familial, 1 (OMIM:256450)
- ABCC9 (ATP binding cassette subfamily C member 9): hypertrichotic osteochondrodysplasia Cantu type (OMIM:239850)
- AKT2 (AKT serine/threonine kinase 2): Hypoinsulinemic hypoglycemia and body hemihypertrophy (ORPHA:293964, very frequent); hypoinsulinemic hypoglycemia and body hemihypertrophy (OMIM:240900, 1/3)
- ANK3 (ankyrin 3): ANK3-related intellectual disability-sleep disturbance syndrome (ORPHA:356996, occasional)
- APPL1 (adaptor protein, phosphotyrosine interacting with PH domain and leucine zipper 1): MODY (ORPHA:552, occasional)
- BIN1 (bridging integrator 1): Autosomal dominant centronuclear myopathy (ORPHA:169189, frequent)
- BLK (BLK proto-oncogene, Src family tyrosine kinase): MODY (ORPHA:552, occasional)
- BRAF (B-Raf proto-oncogene, serine/threonine kinase): Noonan syndrome 7 (OMIM:613706, 2/4)
- CEL (carboxyl ester lipase): MODY (ORPHA:552, occasional)
- DICER1 (dicer 1, ribonuclease III): global developmental delay - lung cysts - overgrowth - Wilms tumor syndrome (OMIM:618272, 1/2)
- DIS3L2 (DIS3 like 3'-5' exoribonuclease 2): Perlman syndrome (OMIM:267000, 6/7)
- DLK1 (delta like non-canonical Notch ligand 1): Kagami-Ogata syndrome due to maternal 14q32.2 hypermethylation (ORPHA:254534, frequent); Kagami-Ogata syndrome due to paternal uniparental disomy of chromosome 14 (ORPHA:96334, occasional)
- DNM2 (dynamin 2): Autosomal dominant centronuclear myopathy (ORPHA:169189, frequent)
- EDNRB (endothelin receptor type B): ABCD syndrome (OMIM:600501, 1/1)
- EHMT1 (euchromatic histone lysine methyltransferase 1): Kleefstra syndrome due to a point mutation (ORPHA:261652, occasional); Kleefstra syndrome 1 (OMIM:610253, 19/91)
- FIBP (FGF1 intracellular binding protein): Tall stature-intellectual disability-renal anomalies syndrome (ORPHA:500095, frequent); tall stature-intellectual disability-renal anomalies syndrome (OMIM:617107)
- GCK (glucokinase): MODY (ORPHA:552, occasional)
- GLI3 (GLI family zinc finger 3): Pallister-Hall syndrome (ORPHA:672, occasional)
- HERC1 (HECT and RLD domain containing E3 ubiquitin protein ligase family member 1): macrocephaly, dysmorphic facies, and psychomotor retardation (OMIM:617011, 2/2); Megalencephaly-severe kyphoscoliosis-overgrowth syndrome (ORPHA:457359, frequent)
- HNF1A (HNF1 homeobox A): MODY (ORPHA:552, occasional); Hyperinsulinism due to HNF1A deficiency (ORPHA:324575, frequent)
- HNF4A (hepatocyte nuclear factor 4 alpha): MODY (ORPHA:552, occasional); Fanconi renotubular syndrome 4 with maturity-onset diabetes of the young (OMIM:616026, 1/1); Congenital hyperinsulinism due to HNF4A deficiency (ORPHA:263455, very frequent)
- IFT74 (intraflagellar transport 74): Bardet-Biedl syndrome 22 (OMIM:617119, 1/1)
- INS (insulin): MODY (ORPHA:552, occasional)
- KCNJ11 (potassium inwardly rectifying channel subfamily J member 11): MODY (ORPHA:552, occasional); hyperinsulinemic hypoglycemia, familial, 2 (OMIM:601820); Autosomal dominant hyperinsulinism due to Kir6.2 deficiency (ORPHA:276580, frequent); 1 more
- KLF11 (KLF transcription factor 11): MODY (ORPHA:552, occasional)
- KMT2C (lysine methyltransferase 2C): Kleefstra syndrome due to a point mutation (ORPHA:261652, occasional)
- MEG3 (maternally expressed 3): Kagami-Ogata syndrome due to maternal 14q32.2 hypermethylation (ORPHA:254534, frequent); Kagami-Ogata syndrome due to paternal uniparental disomy of chromosome 14 (ORPHA:96334, occasional)
- MTMR14 (myotubularin related protein 14): Autosomal dominant centronuclear myopathy (ORPHA:169189, frequent)
- MTOR (mechanistic target of rapamycin kinase): Macrocephaly-intellectual disability-neurodevelopmental disorder-small thorax syndrome (ORPHA:457485, frequent); macrocephaly-intellectual disability-neurodevelopmental disorder-small thorax syndrome (OMIM:616638)
- MYF6 (myogenic factor 6): Autosomal dominant centronuclear myopathy (ORPHA:169189, frequent)
- NDST1 (N-deacetylase and N-sulfotransferase 1): intellectual developmental disorder, autosomal recessive 46 (OMIM:616116, 3/8)
- NEUROD1 (neuronal differentiation 1): MODY (ORPHA:552, occasional)
- NSD1 (nuclear receptor binding SET domain protein 1): Sotos syndrome (OMIM:117550, 2/2)
- ODC1 (ornithine decarboxylase 1): neurodevelopmental disorder with alopecia and brain abnormalities (OMIM:619075, 1/4); Global developmental delay-alopecia-macrocephaly-facial dysmorphism-structural brain anomalies syndrome (ORPHA:544488, frequent)
- PAX4 (paired box 4): MODY (ORPHA:552, occasional)
- PDX1 (pancreatic and duodenal homeobox 1): MODY (ORPHA:552, occasional)
- PIGA (phosphatidylinositol glycan anchor biosynthesis class A): multiple congenital anomalies-hypotonia-seizures syndrome 2 (OMIM:300868, 1/1)
- PIGL (phosphatidylinositol glycan anchor biosynthesis class L): CHIME syndrome (OMIM:280000)
- PIGN (phosphatidylinositol glycan anchor biosynthesis class N): multiple congenital anomalies-hypotonia-seizures syndrome 1 (OMIM:614080)
- PIGT (phosphatidylinositol glycan anchor biosynthesis class T): multiple congenital anomalies-hypotonia-seizures syndrome 3 (OMIM:615398)
- PTCH1 (patched 1): Monosomy 9q22.3 syndrome (ORPHA:77301, very frequent)
- PTEN (phosphatase and tensin homolog): macrocephaly-autism syndrome (OMIM:605309, 1/3)
- RAF1 (Raf-1 proto-oncogene, serine/threonine kinase): Noonan syndrome 5 (OMIM:611553, 6/22)
- RIT1 (Ras like without CAAX 1): Noonan syndrome 8 (OMIM:615355, 3/5)
- RNF135 (ring finger protein 135): Overgrowth-macrocephaly-facial dysmorphism syndrome (ORPHA:137634, very frequent)
- RTL1 (retrotransposon Gag like 1): Kagami-Ogata syndrome due to maternal 14q32.2 hypermethylation (ORPHA:254534, frequent); Kagami-Ogata syndrome due to paternal uniparental disomy of chromosome 14 (ORPHA:96334, occasional)
- RYR1 (ryanodine receptor 1): Autosomal dominant centronuclear myopathy (ORPHA:169189, frequent)
- SHOC2 (SHOC2 leucine rich repeat scaffold protein): Noonan syndrome-like disorder with loose anagen hair 1 (OMIM:607721, 3/5)
- SOS1 (SOS Ras/Rac guanine nucleotide exchange factor 1): Noonan syndrome 4 (OMIM:610733, 9/15)
- SPIN4 (spindlin family member 4): Lui-Jee-Baron syndrome (OMIM:301114, 1/1)
- SUFU (SUFU negative regulator of hedgehog signaling): Joubert syndrome 32 (OMIM:617757, 1/4)
- TMCO1 (transmembrane and coiled-coil domains 1): craniofacial dysmorphism, skeletal anomalies, and impaired intellectual development 1 (OMIM:213980)
- UCP2 (uncoupling protein 2): Hyperinsulinism due to UCP2 deficiency (ORPHA:276556, frequent)
- ZFX (zinc finger protein X-linked): intellectual developmental disorder, X-linked, syndromic 37 (OMIM:301118, 1/18)

Genes in whose patients this phenotype was looked for and not seen (1):
- CILK1 (ciliogenesis associated kinase 1): Cranioectodermal dysplasia 6 (OMIM:621337, 0/3)

Phenotype: Large for gestational age
The term large for gestational age applies to babies whose birth weight lies above the 90th percentile for that gestational age.
Identifier: HP:0001520
Synonyms: Birth weight > 90th percentile; Birthweight > 90th percentile; Fetal macrosomia; Foetal macrosomia; Macrosomia; Macrosomia, neonatal
Parent terms: is a Increased body weight
